# Episodic Cluster Headache

Organism: Homo sapiens
Source: Harmonizome dataset DisGeNET Gene-Disease Associations
Set type: disease
Association: gene-disease associations curated from genetic association studies
Measurement: genetic association by data aggregation from genome-wide association and other genetic association studies

Genes (7):
CALCA, CCL4, CCL4L1, CCL4L2, IL2, S100A12, TRAF3IP2

Link: https://www.disgenet.org/browser/0/1/0/C0393739
